Organism: Homo sapiens
Source: DisGeNET, all sources
Class: Disease or Syndrome

Score 0.3 or more (1):
- SEPSECS (Sep (O-phosphoserine) tRNA:Sec (selenocysteine) tRNA synthase)

Score below 0.1, mostly text-mined (6):
- CRYGD (crystallin gamma D)
- PCCA (propionyl-CoA carboxylase subunit alpha)
- PCCB (propionyl-CoA carboxylase subunit beta)
- VIM (vimentin)
- GATM (glycine amidinotransferase)
- MTDH (metadherin)

Disease: PONTOCEREBELLAR HYPOPLASIA, TYPE 2D
UMLS: C3151140
